Organism: Homo sapiens
Source: Enrichr library Rummagene signatures
Set type: gene sets mined from supplementary tables of open-access papers
Resource: https://rummagene.com/

Labelled up (178):
AGPAT3, SLC37A1, SPATA6, TXNIP, SLAMF6, ITGAE, HIVEP3, PTPRF, PPT1, ZAP70, DHCR7, CDH23, TMEM50B, TRPT1, ARMC7, PAPSS2, TCF12, CAPN5, ERRFI1, RRAS2, ZDHHC14, TRAF1, DHRS3, NOTCH3, KREMEN1,
IFNGR1, ANGPTL7, GDPD1, TBC1D8, LDLR, ITPR2, ABLIM1, GLCCI1, EMID1, CTSB, IGF2R, TMC6, DYRK1B, KLF3, SLC66A3, DAPK1, BST1, ARHGAP9, SCML4, SMARCA4, NOTCH1, ITGB4, CD3G, SOCS3, CTSV,
SLC35D1, NFATC2, CLCN2, PVR, ENPP5, E2F4, RAB6B, CHST10, CTLA4, SYTL1, ACTN1, ADCY6, LY6D, CD247, CTSL, DNTT, PRRT1, TSHZ2, TNFRSF8, ARHGEF10L, ATP1B1, CACNB1, PCMTD1, DGKA, SH2D2A,
NPAS2, CLDN4, REPIN1, NRP1, CD79B, RTKN, DGKE, CD82, PTCRA, ITK, PCNX1, TRAF3IP2, EHD3, SH2D1A, SLC25A23, PLXDC1, TRIM46, TMEM131, HMGN3, C1QTNF1, SPATS2, DTX1, HPCAL1, SLC37A2, CD28,
HIVEP2, PPT2, METTL27, ETS2, RNF157, ETS1, LAT, AHR, KCNH2, TRAF4, LIME1, XBP1, ANKS3, CAMKV, SPIB, PHOSPHO1, TGFBR3, NR3C1, PLD3, NFKBIE, HMGCS2, GRINA, BAIAP3, SYTL3, THY1,
CD200, DEGS2, CCR9, GZMA, GFI1, HSD11B1, NSG2, CAMK4, VAMP1, POU6F1, NDRG1, BMF, RPS6KL1, DNAI4, EDEM1, SLC11A2, RALGPS2, NFKB2, SLC12A7, FBXL12, ZFP36L1, RAG1, SIT1, NEBL, KCTD2,
ABCC5, LIPG, CD3E, PLD4, RAG2, SNAI3, ZDHHC8, TM6SF1, ZBP1, PDK2, SEMA7A, GFRA1, DUSP10, HDGFL3, LDHB, KIF21B, BTG2, SOAT1, ARPP21, TAMALIN, PGAM2, CDH1, CD3D, RAPGEF3, BCL11B,
TXK, LEF1, CBL

Gene list: PMC8987207-DataSheet 1.xls-Immgen Fig 1F-DN2 DN3A UP
Study: PMC8987207
